# mmu00061 Fatty acid biosynthesis

Organism: Mus musculus
Source: miEAA, miRWalk Pathways mature

microRNAs (3):
mmu-miR-15a-5p, mmu-miR-425-5p, mmu-miR-7b-5p
